Coloboma MP:0005262
Mus musculus, Enrichr library MGI Mammalian Phenotype Level 4 2024

Set type: genes associated with a phenotype
Resource: http://www.informatics.jax.org/

Genes (27):
- Phactr4 (phosphatase and actin regulator 4)
- Rala (Ras like proto-oncogene A)
- Rybp (RING1 and YY1 binding protein)
- Mitf (melanogenesis associated transcription factor)
- Vax1 (ventral anterior homeobox 1)
- Pign (phosphatidylinositol glycan anchor biosynthesis, class N)
- Dynll1 (dynein light chain LC8-type 1)
- Ift88 (intraflagellar transport 88)
- Vax2 (ventral anterior homeobox 2)
- Col4a2 (collagen, type IV, alpha 2)
- Arhgap35 (Rho GTPase activating protein 35)
- Chd7 (chromodomain helicase DNA binding protein 7)
- Slc13a4 (solute carrier family 13 (sodium/sulfate symporters), member 4)
- Ranbp1 (RAN binding protein 1)
- Pax6 (paired box 6)
- Ccp110 (centriolar coiled coil protein 110)
- Ntn1 (netrin 1)
- Porcn (porcupine O-acyltransferase)
- Pax2 (paired box 2)
- Gas1 (growth arrest specific 1)
- Atmin (ATM interactor)
- TP53BP2
- Ehbp1l1 (EH domain binding protein 1-like 1)
- Grhl2 (grainyhead like transcription factor 2)
- Frem1 (Fras1 related extracellular matrix protein 1)
- Specc1l (sperm antigen with calponin homology and coiled-coil domains 1-like)
- Nosip (nitric oxide synthase interacting protein)
